# cellular response to lectin

Organism: Macaca mulatta
Source: Gene Ontology annotations
Aspect: biological process
Evidence codes: IEA electronic annotation

Any process that results in a change in state or activity of a cell (in terms of movement, secretion, enzyme production, gene expression, etc.) as a result of a lectin stimulus. A lectin is a carbohydrate-binding protein, highly specific for binding sugar moieties.

Genes annotated directly (2):
- PLCG2 (phospholipase C gamma 2): involved in, IEA
- SYK (spleen associated tyrosine kinase): involved in, IEA

Further genes annotated to more specific terms (11):
- CLEC6A (C-type lectin domain containing 6A)
- CREBBP (CREB binding protein)
- EP300 (E1A binding protein p300)
- F6S178
- KLRC1 (killer cell lectin like receptor C1)
- KLRC2 (killer cell lectin like receptor C2)
- KLRD1 (killer cell lectin like receptor D1)
- PAK1 (p21 (RAC1) activated kinase 1)
- PAK2 (p21 (RAC1) activated kinase 2)
- PAK3 (p21 (RAC1) activated kinase 3)
- TYROBP (transmembrane immune signaling adaptor TYROBP)

Identifier: GO:1990858
Parent terms: is a response to lectin
Child terms with annotated genes: stimulatory C-type lectin receptor signaling pathway (13)
